1-phosphatidylinositol-5-kinase activity (GO:0052810)
Homo sapiens, miEAA, GO Annotations indirect mature

microRNAs (35):
hsa-miR-100-5p, hsa-miR-1184, hsa-miR-1200, hsa-miR-1226-3p, hsa-miR-1304-3p, hsa-miR-132-3p, hsa-miR-135a-5p, hsa-miR-135b-5p, hsa-miR-203a-3p, hsa-miR-222-3p, hsa-miR-26a-5p, hsa-miR-3151-3p, hsa-miR-3192-3p, hsa-miR-324-3p, hsa-miR-328-3p, hsa-miR-376a-3p, hsa-miR-3915, hsa-miR-3928-3p, hsa-miR-4267, hsa-miR-4324, hsa-miR-4418, hsa-miR-4762-3p, hsa-miR-4766-5p, hsa-miR-508-3p, hsa-miR-509-3-5p,
hsa-miR-509-5p, hsa-miR-544b, hsa-miR-615-3p, hsa-miR-671-3p, hsa-miR-6890-3p, hsa-miR-7156-3p, hsa-miR-744-5p, hsa-miR-769-3p, hsa-miR-7977, hsa-miR-8086
